Kinase: AURKB (aurora kinase B)
Species: Homo sapiens
Database: KEA3, Cheng.PPI library
Content: binding partners compiled by Cheng and colleagues

Interacting proteins (59):
ANKZF1, BARD1, BCL2L11, BIRC5, BIRC6, BRCA2, CBX5, CDC20, CDC27, CDCA8, CDK1, CENPA, CIB1, CNTNAP2, CUL3, DES, EVI5, FGFR2, FZR1, H3-4, H3C1, HASPIN, HDAC1, HDAC8, INCENP,
KIF20A, KLHL13, KLHL21, KLHL9, LATS1, LATS2, LNX1, MAPRE1, NCAPH, NDC80, NOC2L, NSL1, NSUN2, NUF2, PPP1CA, PSMA3, PTPA, RACGAP1, RACK1, RASA1, RASSF1, RB1, RCC2, SGO1, SIRT1,
SIRT3, SKA1, SUMO1, SUMO2, SUMO3, TACC1, TBL3, TGFBR1, TP53
